r1 roof plate
Mus musculus, Enrichr library Allen Brain Atlas

Set type: genes expressed above or below the brain average in a brain structure
Resource: http://www.brain-map.org/

Up-regulated or higher (301):
Ube2u, Cab39l, Ace, Elovl7, Catsper1, Mill2, Itih5, Nedd9, Adamtsl1, Zfp69, Smo, Steap4, Kl, Flna, Capsl, Vcam1, Csrp2, Glt8d1, Igfbp2, Asb14, Ddx31, Smpdl3a, Abca13, Glyat, Tmc7,
Trpv4, Fam111a, Acacb, Aldh2, Acy3, Serpinh1, Kcne2, Pls1, Ccdc15, Lgals3bp, Prom1, Man2b2, Mrgprg, Gas6, Aldh7a1, Mxra8, Igf2r, Abcc4, Wdr86, Agr2, Lcn9, RNASET2, Dbi, Fam3b, Col4a3,
Ubxn10, Col4a5, Higd1b, Ctsc, Cd9, Txlna, Syne2, Fzd4, Bicc1, Sod3, Cldn2, Mapk1ip1l, Foxa3, Rgn, Tnfaip8, Nde1, Dclre1c, Parp4, Dock7, Intu, Slc24a5, Bcat2, Col6a6, Bbx, C1galt1c1,
Lyz1, CTSV, Nhs, F13a1, Tnfsf18, Ticam1, Lhx1, Lum, Ttr, Naaa, Msx1, Fzd7, Col8a2, Slc31a1, Tmem72, Rem1, Ckap2, Tbc1d9, Slc4a5, C2ORF82, Med1, Slc30a5, Mlf1, Spast, Limd1,
Rxfp2, H1f2, F11r, Lrp10, Tmod3, Cpt1a, Fhad1, Rgs5, Igfbp7, Cul4b, Zfx, Tpt1, Pcdh9, Zpbp, Dsg2, Il12rb2, Mfrp, Tmem176b, Hspg2, Snap23, Gfra3, Atp5mc1, Slc20a2, Fam151b, Foxr1,
Acbd4, Grm4, Sorbs3, Cd69, Chchd4, Ccdc25, C21ORF62, Pdia3, Slco1c1, Sostdc1, Srd5a1, Mmut, Plcb2, Colec12, Drc7, Zkscan5, Ppfibp2, Cgnl1, Id1, Bcam, Wfdc2, Itgb2, Zan, Sh3d19, Raver1,
Cd63, Ctsd, Kcnj13, Spata24, Pltp, Tie1, Phldb2, Abhd15, Cep192, LOC81691, C1ORF192, Gnpda2, Zfp36l2, Gal3st2, Olfml1, Dock6, Tbc1d1, Pbxip1, Slc24a4, Fancm, Pou2af3, Gng5, Clec4d, Id3, Bgn,
CYP4F2, Lepr, Mitf, Gm2a, Lamb2, Dnajc3, Msln, Cfh, Tulp3, Lrp5, C9ORF64, Slc4a2, Sema3b, Atp11a, Il11ra1, Ephb4, Tgfb2, Abca4, Igfbp3, Adgra3, Six5, Slc19a1, Trabd, Il22ra1, C2ORF61,
Npc2, Ctsz, C11ORF97, Efs, Col1a2, Wls, Timp3, Atox1, Aass, Hdac10, Vamp8, Slc6a20b, Zbtb49, Plekhg3, Cldn4, Vamp3, Creld2, Gab1, Fads1, Col8a1, Col9a3, Cdh5, Mocos, Cldn1, Itgb5,
Mtrf1l, Iqgap1, Epas1, Stxbp4, Fap, Pcolce2, Ctnna1, Folr1, Cp, Naaladl2, Rbm47, Armc2, Aqp1, Ly6g5b, Efemp1, Bcas1, Npm3, Cfap263, Mr1, Tekt1, Mier3, Stxbp3, Atp11c, Trat1, C4ORF51,
Loxl2, Ddr1, Taok2, Inmt, Ebpl, Sypl1, Phgdh, Krt18, Steap1, Slc25a13, Tmem237, Prps2, Myo7a, Tmtc4, F5, S100a1, Pkd1l2, Eogt, Scarf2, Prelp, Sft2d2, Trp53, Gabpa, Adgre1, Gcc1,
Crip3, Emp1, Kcnk7, Igsf5, Tnfrsf14, Pigv, Cd82, Dnajc1, Etfb, Plekhg2, Pdgfrb, Ccl11, KIAA0391, Slc18a1, Trpm3, Pdia4, Padi4, Ephx1, Plxnb2, Bahcc1, Rida, Ech1, Stra6, Wfikkn2, Prlr,
Casp6

Down-regulated or lower (300):
6430548M08Rik Aadat Abca3 Acsf3 Acvr1b Adam23 Adat1 Add2 Agpat1 Ahsa1 Ahsg Amph Angel1 Ankrd11 Ankrd13d Apbb1 Appbp2 Araf Areg Arfip2 Arhgef6 Asb12 Asphd2 Atp11b B3galnt1
Batf3 Bcl7c Bdnf Begain C15ORF39 C16ORF91 C1ORF123 C1ORF35 C1ORF54 C5ORF30 Cbx2 Cd5 Cd99l2 Cdh8 Chmp7 Chn1 Chst1 Cilk1 Clstn3 Cmas Cnot10 Coro1c Cox7a2 Cr1l Ctps2
Cwc27 Dcaf12 Dcaf12l2 Dclre1b Dctn5 Ddx39b Deaf1 Dhfr Diablo Dkkl1 Dnttip1 Dok3 Dpf1 Dus1l Dync1li1 Ect2 Eif3m Eif4ebp2 Elp2 Ep400 Epm2aip1 Epn2 Ereg Erlec1 Erp29
Etnk1 Evi2a Exosc7 Extl1 F2rl1 Fam110a Fam171b Fblim1 Fbxl12 Fgg Fkbp3 Frat1 Frmd8 G3bp2 Gabbr2 Gabra3 Gabrb3 Gap43 Gch1 Gdf6 Get3 Get4 Gimap6 Git1 Gprc5a
Grin2b H2az1 Habp4 Hace1 Hars2 Hbs1l Hes6 Hgsnat Hhipl2 Hook2 Hsd17b13 Hsd17b4 Htr1a Ifrd1 Igfbp1 Il18bp Inf2 ISY1-RAB43 Itgb7 Jam2 Jph4 Jrk Katnal2 Kbtbd11 Kcnq3
Kif1a Kif2c Lancl2 Lect2 Lime1 Lingo1 Lmbr1 Lmx1b LOC100132146 Lrrc42 Ltf Mapt Med27 Mef2d Metap2 Mettl22 Mettl8 Mfap2 Miip Mllt11 Mmp13 Mgat1 Pfn2 N4bp2l2 Naa35
Nans Napepld Nat8l Ndufa12 Nedd4l Nmt2 Nnmt Nol3 Nop16 Nox4 Nsg1 Nudc Nup88 Nxnl1 Omd Or10s1 Orc5 Osbpl10 Pacrgl Pafah1b1 Pak3 Pam Parp9 Pcdh1 Pcdh10
Pcdh7 Pcsk1n Pfdn1 Pfdn2 Phb2 Phf23 Picalm Pla2g15 Plec Pnma2 Pola1 Pole3 Polr2c Ppef2 Ppp1r3f Ppp1r9b Ppp2r1a Prkar2b Prnp Proc Prpf19 Prss12 Prune2 Ptpn5 Rab17
Rab27b Rabif Rad51ap1 Ralgds Rars1 Rars2 Rasgrf2 Rbsn Rccd1 Rexo2 Rfx7 Rgs7 Rhebl1 Rimbp2 Ripor3 Ripply3 Rnf144b Rnf208 Rp9 Rpap2 Rpl21 Rps20 Rps6kb1 Rpusd1 Rrp9
Rtkn Rtp4 Rufy2 Ryr2 Samd11 Sart3 Scn11a Sfxn2 Sgce Sgsm1 Sh3glb2 Shisa4 Sirpb1a Sirt3 Slc25a12 Slc25a38 Slc35b4 Slc36a4 Slc3a1 Sltm Smarca1 Smg5 Smpd4 Smtnl1 Smurf1
Spdef Sppl3 Sptlc3 Sqor Add1 Ssh3 Ssu72 Ssx2ip Stk32c Stmn4 Sugp2 Syn1 Syt5 Tbc1d10a Tesk2 Tex28 Tfpt Tia1 Tlcd4 Tmcc3 Tmeff1 Tmem144 Tmem17 Tprg1l Trappc9
Trim2 Trim63 Trpc6 Tspan10 Tspan7 Tspyl1 Ttc8 Tubb2a Tubg2 Ube2h Uhrf1 Unc45a Usp9x Vps37c Vti1b Wdr5 Xrcc2 Xrcc4 Yipf4 Zdhhc4 Zfp366 Zfp422 Zfpl1 Zfyve1 Zswim3
